POU2F1 (POU class 2 homeobox 1)
Homo sapiens, ChEA3 tissue library, hematopoietic

Content: genes co-expressed with the factor in samples of this tissue

Co-expressed genes (300):
FKBP1AP3, CTB-161M19.1, RPL36P20, AC092835.2, AC092646.1, HMGB1P7, FSBP, FAM90A12, ERCC5, BBIP1, RP11-115A14.1, RP11-82H13.2, TAF4B, GSTM3P2, AC010518.2, RP11-479I16.2, HNRNPDP2, ARL13A, LRRC19, TOPBP1, DCAF13P3, HEATR4, RPL21P108, C12orf71, CTD-2182N23.1,
SNX24, PCDH9, SLFNL1, RP11-266K4.1, SNX8, PROM1, GABARAPL3, HCG4P7, SRPX2, DCAF13P1, KIF3B, ZNF217, RPS10P16, CDC5L, RP11-1081L13.3, LMOD2, RP11-5O23.1, STAG3, BCL11A, YTHDF2, NCAPGP1, GREB1L, PHKA2, AC013429.5, NSUN4,
FAM90A11, SDAD1P4, RP11-282M16.1, RP11-569A2.2, TRIM33, BTBD19, RP11-267M23.5, ZNF75A, GAPVD1, MTND2P30, FAM90A24, L3MBTL4, SBNO1, ZHX1-C8orf76, CSRP1, RP11-346C16.1, RP11-158I9.1, RP11-585F1.8, TEFM, AC010132.11, MTND2P4, ZFYVE9P1, DPF1, SCYL2, AC006499.2,
UPF2, TGFBR1, RPL23AP87, CFAP65, AMZ1, ENDOV, FRA10AC1, SERBP1P2, EXOC3L4, AGGF1P10, IMP4, RP11-343C2.7, TSBP1, ERICH3, RGL1, NEIL2, CCDC43, TRANK1, AASS, VPREB1, ZFYVE9, ZNF146, DEFB109D, RTP1, ZDHHC20P4,
FAM111A, SUCO, CNGB3, RP11-136I14.3, SWT1, CEP135, LYRM2, ADAM33, RP11-709A23.2, TBC1D3, CHRNB4, PAOX, SNX31, RSPRY1, BBS2, GNGT1, KCNJ14, UNC45B, CNEP1R1, ACACB, CD69, TUBB3P1, AFF3, ADAM29, SPAG1,
PARP4P3, TFAP4, RP11-746M1.8, ARID4B, CBLL1, KCNK3, RIMKLB, CPLX3, SPAG9, TBC1D3G, SLC25A34, GRAMD2A, SLC7A9, C16orf54, SLC29A4, TBC1D3H, SYT1, USP11, HLF, CATSPERG, ZNF169, SCO2, FAR2P2, SULT1A1, MTND2P13,
AL513412.1, ASB18, RPL23AP16, LINC03042, APOLD1, ENPP7P11, B4GALT4, AL355480.4, TSTD3P, OTUD7A, IGF1R, IQCF3, LILRA2, GRM4, EFNB2, RP5-961K14.2, AC013470.8, GPC2, UBXN4, SCLY, CLIP1, RP11-1H15.1, GS1-124K5.2, GCNT4, NPFFR1,
ZBTB7C, ZNF326, TMEM78, RP11-244E17.1, CTC-470C15.1, CHD1, RGPD1, CHST5, APIP, RP11-749H20.3, MIR9-1HG, OTUD6A, INSC, KLHL5, PPP2R2C, RP11-452D2.2, DLG1, TCF24, PCDHGB8P, MKRN1, CLK1, ARSF, LRIG1, RP11-467J12.4, BCRP3,
IFT54, PTPN5, TCF23, MOGAT3, DUX4L26, CASTOR3P, ZFP2, TSACC, AMER2, TPT1P11, KATNAL1, SACK1E, SPIN1, LCTL, LL22NC03-80A10.6, CYP1A2, AP000619.5, GJD4, LETM2, ZNF570, PMS2CL, RP11-141C7.2, CTD-2515H24.1, HNRNPA1P28, SSTR2,
RP11-1023L17.1, FUT2, SDC1, PANO1, AKAP6, ZNF774, HNRNPH1, HTR3B, PFN1P2, ANKRD36B, RP11-820I16.2, XXBAC-B562F10.11, MOBP, RP3-415N12.1, SIK1, YWHAQP5, RP11-113D19.9, FAM133DP, PPP1R12B, BRF1, RASD1, LANCL3, C10orf67, NUP88, RP11-331N16.1,
FAM90A1, BMPR1A, XKR4, HAMP, N4BP2, CEP76, ARHGAP42P4, SFXN1, VPS13C, ARHGAP8, FAM227A, RP1-296G17.3, PPP1CB, IGDCC3, GLRX3P2, GFM2, ZNF614, ADRB1, CTD-3057O21.1, TASP1, EIF4ENIF1, RIC8B, API5, TCEANC, SREK1,
MGA, PPIL4, COA1, GRTP1, HOOK1, DFFB, FRG2C, OIP5, HPS4, SRGAP3, STAG3L3, C10orf143, WNT7B, FGD5P1, GLS2, ADRB3, FOXRED1, DYRK2, CFL1P1, USP25, LYPD4, ABCD4, XRRA1, AGAP6, FAM133B
